Organism: Homo sapiens
Source: Gene Ontology annotations
Aspect: biological process
Evidence codes: IBA biological aspect of ancestor; IDA direct assay; IEA electronic annotation; IMP mutant phenotype; ISS sequence or structural similarity; TAS traceable author statement

Genes annotated directly (6):
- BST1 (bone marrow stromal cell antigen 1): involved in, TAS PMID:23576305
- CD177 (CD177 molecule): involved in, IMP PMID:28807980; IBA
- ITGB1BP1 (integrin subunit beta 1 binding protein 1): involved in, ISS; IEA
- PLAU (plasminogen activator, urokinase): involved in, IDA (part of regulation of smooth muscle cell migration) PMID:8837777
- PRKD1 (protein kinase D1): involved in, TAS PMID:21488147
- TIMP1 (TIMP metallopeptidase inhibitor 1): involved in, IMP PMID:16917503

Further genes annotated to more specific terms (17):
LAMB1 LAMA2 LIMS2 VTN LIMS1 LAMB2 NID1 PHACTR4 LAMA1 LOXL3 FLNA SERPINE1 CD63 MIR92B SLC2A10 EMP2 LAMC1

GO term: regulation of integrin-mediated signaling pathway
Any process that modulates the frequency, rate or extent of integrin-mediated signaling pathway.
Identifier: GO:2001044
Synonyms: regulation of integrin-mediated signalling pathway
Parent terms: is a regulation of signal transduction
Regulates: regulates integrin-mediated signaling pathway
Child terms with annotated genes: negative regulation of integrin-mediated signaling pathway (4); positive regulation of integrin-mediated signaling pathway (13)
